Organism: Homo sapiens
Source: ENCORI (starBase), predicted sites supported by Argonaute CLIP-seq

Targets (1231):
PDS5A, SELENOF, NR1D2, CDK9, TMEM170B, F3, ARK2N, JADE2, MYLK, SMUG1, MMP16, SRF, CLDN11, MIER1, TRMT6, MAP1B, SCAF11, MMP14, RPUSD3, SGTB, CHSY1, ELF4, RBM47, EPN1, FCHSD2,
DNAJA1, TMEM181, TP53, CCDC47, RPS6KB1, PRP4K, GOLM1, AVL9, CCDC174, ZNF273, DUSP3, ERBIN, IFITM2, GRB2, TRAM1, SNX4, MID1IP1, CCT3, FNBP1, CCNL2, CHD8, IQSEC1, AKT2, CLN6, MID1,
ELAVL2, LINGO1, MLEC, RASEF, JMJD1C, FAM107B, STX16, RNF138, PCDHGA12, ATP5MC3, LIN28B, FZD3, NHLRC3, ZSCAN25, RMI2, GAN, BCL11B, YTHDF1, CNOT9, ITCH, AHR, PDCD7, GOLT1B, PRRC2C, KHDC4,
PTBP3, PPP1R14C, GPD1L, GOSR1, TRIB1, SPTY2D1, LDB1, CAMK2N1, MYH9, SRRM2, PNPT1, BAX, ZNF527, OSBPL10, LGALS8, PREX2, FRS2, ZNF621, MIA2, CSTF1, OSGIN2, CDC5L, AMMECR1, NAT9, PCDHGC4,
MKLN1, DENND6A, DIP2C, SOCS4, EFEMP1, SAR1A, ZMYND11, ENAH, CREB1, SMOC1, EMSY, ST13, IGFBP5, KPNA6, TUBE1, HOXA9, PTPRT, REEP1, EFNA3, PCDHGA6, TRAF5, ARCN1, KIF21A, SORT1, RNF213,
LETMD1, MAP2K7, OSTM1, KTN1, GATA4, WDFY3, PHACTR2, CEMIP2, HMGA2, SLC39A11, SRRM1, CBFB, G3BP1, NKIRAS2, TATDN3, STAT3, SESTD1, SNRK, EPHA4, OSBPL8, PIM1, CHD9, ZDHHC20, FBN2, HDGF,
WDFY1, LHPP, CACNG3, AP1G1, ARRDC3, MAP3K20, VGLL3, APLN, PCDHGB7, PIK3R2, DDX3Y, APPL1, SPATA2, CRIM1, HIPK3, GTPBP1, AP1S2, SLC26A2, UBE2K, TMEM263, FOXN2, PPP2R5E, RBBP7, TAFAZZIN, WDR6,
CASK, PCDH20, RAD21, PRKACB, NIN, HDHD2, FAHD1, IMPA1, SMG1, RGS17, TATDN2, ADIPOR2, PCDHGB4, WDR82, NREP, HMGB3, ETF1, PRKCB, EHD1, KAT6A, PSME3, EHF, B4GALT5, BIVM, AFF4,
NDUFAB1, PHF5A, KLHL3, TMED7-TICAM2, ARMCX5-GPRASP2, DEK, TNRC6B, TFDP1, PMM2, APH1B, AL592490.1, EMCN, PCDHGA1, GOLPH3, UBE2D3, PLEKHB2, SERF2, PRR12, MTX3, CLIC4, COTL1, TM9SF3, DYNLL1, CACHD1, GAPVD1,
HECW2, MAT2B, IBTK, SEC62, BAG2, YRDC, DAB2IP, ARID1A, ZNF714, SCD, SIX4, SOX6, AHSA1, PYGB, G3BP2, SRPK1, NSRP1, TMEM126B, SYT7, CANT1, DICER1, EAPP, CCND2, CHORDC1, RAB10,
ZYG11B, AKT1, HSDL1, TMEM164, HNRNPK, SLC39A6, RNF144A, WDR26, MTR, POLR3E, MYLIP, SGPL1, ETS1, TMEM161B, RRM2B, PNN, CEP164, TGOLN2, TMOD3, ZBTB18, CCT4, ZNF664, PIKFYVE, FNDC3B, FOXJ3,
BTLA, TMEM127, EPAS1, ANKS6, CCNG1, MSI2, CPSF6, LUC7L2, ENTPD7, SEPHS1, SAE1, ARL15, NCS1, SRSF6, DHX36, ZNF618, ITSN1, CNOT6L, PCDHAC2, EXTL3, ZNF644, BIN3, LARS1, SP3, USO1,
TMEM63C, XPR1, CACUL1, STK35, RHEB, HMGCR, AC008695.1, SLC22A23, ZNF254, USP48, CLCN6, MAL2, AL445685.3, ZSCAN2, NDRG2, ZNF595, CAP2, DUSP1, WEE1, UBE3C, RTL10, RBM12B, MRPS23, ABL2, NUCB1,
L2HGDH, UFM1, CTDSP2, TBK1, MORF4L2, MINDY2, TNFSF15, ENC1, CSNK1G3, RBM7, PCDHA9, LGALSL, RABL2B, WASF3, ETV1, TRIM24, DCUN1D5, FADS1, ATP2B1, ZNF512B, RTKN2, MEX3C, DENND1B, ROBO1, PLEKHA3,
ZBTB41, ATXN7L3B, BTG2, HSPA13, CYP2U1, UNC13A, UBL3, BDNF, MZT1, NR4A2, MGAT2, UBB, H2AX, PTP4A2, UBAC2, PPM1D, ANKIB1, BCL2, PPP6R1, PARD6B, ACTR2, PPP2CB, BICD2, ACVR2B, BMP2K,
PCDHGC5, SELENOH, DPY19L1, ST3GAL4, NELFB, ETFRF1, KIRREL1, MAX, UFC1, CPSF2, AFAP1L1, RTL6, CALM3, DESI1, ABHD10, CLDN1, CDC6, GOT1, HEG1, XPO4, LRIF1, RAI14, SH3PXD2A, EGLN2, PPP1R3D,
PATZ1, YLPM1, EEF1B2, ARRDC4, WDR35, RAB4B-EGLN2, HIPK2, NLGN2, ANKRD11, LIFR, STX6, DCPH1, P4HA2, RAD1, PCDHGA8, RC3H1, SPIRE1, NOLC1, DPF2, HHIP, SRP9, TMEM87A, SRL, WTAP, IFNGR1,
PMP22, DNAJB4, ZDHHC21, CNTN2, TRIM4, TGFBR1, PSMD8, PTDSS1, DENND11, NCOA5, SLC16A6, ATP9A, TOP2A, CBL, PEAK1, USP38, DAZL, RCHY1, VCPKMT, TXNDC12, ZFR, RHOB, ADAMTS1, SLC16A2, ZNF770,
RRN3, NUBP1, PCDHAC1, PCDHGA4, RNF11, RB1, CHP1, KSR2, MAPK1IP1L, RAB22A, FHL1, SEC31B, LRRC58, PCDHA6, RTF1, PPP1CC, TP53INP2, CREBRF, SOCS5, ASAP2, PEG10, UXS1, FOXM1, ECE1, IRAK1,
SLC5A3, TMPO, EFR3A, EIF3J, GABARAPL1, PDLIM5, PCSK9, ABI2, AL135905.2, KRAS, E2F2, RPA2, ASAP1, IGSF3, ARHGAP12, NFKB1, GTF2B, AREL1, PDE5A, NCKAP1, PRDM15, ITPRIPL2, SAFB2, ZNF280D, MARK2,
CDC42SE2, KDM5B, SERINC3, SEPTIN11, ERGIC1, NIPAL3, KPNA1, SCARB2, FAM91A1, R3HDM2, CAPRIN1, LEPROT, CACFD1, TASOR2, USP46, SRCIN1, SNX27, ZC3H7A, TPCN2, LDOC1, EEIG2, CLPX, RND3, ZNF148, OAZ2,
REPIN1, TMEM170A, ATXN7, PKIA, CDK6, PCDHA7, RAPGEF2, PSME4, TNS3, ITGB8, PAFAH1B1, BTBD7, DIP2A, CD44, TOB2, TMEM229B, BPNT2, YPEL1, DFFB, MEGF8, ZNF282, LUC7L3, ZNF680, CCDC186, TSC1,
RC3H2, KLF2, PAPOLA, DCUN1D4, ATRN, PCDHGB3, EPB41L4B, VPS36, SMC4, UNC119B, ADM, NFYC, BAG4, DOCK9, PCDHA13, CRLF3, SRSF1, CDC42EP3, ADAR, LSM14B, ORC4, MS4A1, RAB1B, ST6GAL1, TXLNA,
MSL1, TXNRD1, TSPAN14, SUCO, HNRNPA3, ALG10B, TNS1, PCDHGA3, YTHDF2, AKIRIN2, PCDHGB1, BRWD3, TMED7, SLC71A2, CDC25A, SSR2, SYVN1, PCDHA2, ATP6V0E2, CPLX1, ATRNL1, PAG1, STK38L, AC019117.1, TRMT61A,
HSPD1, BEX4, SMAD1, BTBD3, CCSAP, UQCRFS1, BNIP2, OSBP, GLMP, ADCY1, NDFIP1, ROR1, VHL, SH3PXD2B, ADAM10, MTFMT, SEL1L, MMP3, SLC9A6, SMARCA1, PHACTR4, ETNK1, GPCPD1, PPFIA2, REEP3,
STC1, CAMK4, ADAM17, HCCS, INTS14, PPM1H, TLR4, SRGAP1, PCDHA3, CDC50A, ULK2, GBF1, CAV1, LSM11, DAG1, SLC38A2, KCNAB1, MYO10, PCSK6, DNAJC10, ICE1, PRKCI, SFRP1, DST, CCDC43,
TBC1D20, NIBAN1, RAB5IF, DUSP16, NUS1, FUT9, GLIPR2, TMEM183A, SLC25A38, WBP4, NAA50, SFXN2, GGA3, ANKRD17, KMT2D, STK38, ACADVL, SHC1, ONECUT2, APP, RHOBTB3, TBL1X, REST, PLCL1, EPDR1,
LYSMD3, PCDHGA7, GPM6A, PCDHGA11, RDH11, CHAMP1, PTAR1, CANX, MAK, LNPEP, NID1, MECP2, PCDHGB5, SLC11A2, PTEN, LMBR1, EDC3, FOXK1, RPL15, NKD1, ATXN7L3, SCAMP1, CPD, SPCS2, PCLAF,
ANK2, RPS6, HYCC1, TADA2A, CLTC, ARPC4, LGR4, IFITM3, LPIN1, VMA21, FAM120AOS, RABL2A, DHFR, FHIP2B, APH1A, LARP1B, RAB7A, RAB11A, DCAF10, MACROH2A2, NUCKS1, NFAT5, HELLS, GDPD1, PGK1,
METAP2, PCK2, STARD4, SC5D, EIF4B, ADIPOR1, PALM2AKAP2, TXNDC9, P4HA1, KIF3A, RAB14, PCDHGA9, CEP55, ZCCHC24, NFE2L2, LONRF1, FBXO32, ERCC6, SREBF2, PIP5K1B, AK2, ARHGEF6, CBX2, FASN, BMPR2,
MCFD2, GLCE, ARRB2, SMG5, LAPTM4B, ZDHHC17, PHF12, GNG2, LDLR, NECTIN1, HYCC2, CCND1, RAB3B, YWHAH, NFIA, SETX, PTTG1IP, HSD17B12, GON7, KLF3, MYEOV, SLC4A8, POU4F1, EZH1, SGK1,
SNX30, PCDHGB6, ERC1, LIMD1, TNKS, AMPH, ING3, DCP2, WDR37, EYA3, PTPRJ, MYCBP, BCKDK, LAMP2, HIPK1, SPTLC2, MTURN, DVL3, HELZ, PRKAR2A, SNX24, OXR1, FST, SCML1, ADCY6,
DLAT, SON, PCDHGA10, SLC7A1, TSLIG3A, UTP14C, DLD, IREB2, DDX21, CDKN1A, AKAP8, ATP13A3, OBSL1, CSNK1G2, ATP6V0A1, SPATS2, COX7B, FNDC3A, IMPACT, PCDHA8, CS, FAM13B, HK2, AEN, PTP4A1,
EPC1, API5, NABP1, USP1, SLC39A10, NECAP1, PCDHA5, POLK, SENP5, DDX20, CBX5, GRPEL2, IPO8, RPRD1B, ANKRD1, REL, PGR, TSHZ3, ARF3, PDXK, RCN1, GPR27, BORCS7, CMTM3, GAA,
IGF1R, COL15A1, FN3KRP, FHIP2A, ATXN2L, PLAGL2, ZNF90, FKTN, SMAD5, TMEM130, TMEM123, SSX2IP, MAN2A2, SLC7A2, ACBD5, USP22, VPS41, CYCS, TXNL1, EP400, KCTD9, KIN, ZNF106, ITGA6, GRSF1,
LSM8, PRDM1, TECR, ATP6V1G1, FDFT1, PCDHGB2, KDM3A, TCEAL5, FZD5, RAB4A, SLC39A14, PCMTD2, FAM78A, SYNJ1, TMEM178B, PCDHGA5, BNIP3L, TICAM2, PSIP1, PAICS, PRMT6, TSPAN1, BIRC3, MACROH2A1, IER5,
AKT1S1, SMCHD1, ARG1, ZNF217, SYPL1, IL1RAP, CBX3, CD55, MAP2, SLC35A5, BRWD1, YWHAZ, SINHCAF, CD109, IL17RA, DYRK2, ALG11, FEZ2, ELF1, CTNND2, PRORP, ARHGAP5, ZNF10, RNF26, SLC38A1,
MORF4L1, NFIB, PRPF40A, RNF141, MRPS35, SSR1, DNAJB6, LIN7C, VAT1, DERL1, TMEM109, PCDHA12, SIK1, BCLAF1, ACVR1, MIB1, NR3C1, FLRT2, ZNF529, NEK6, PNPLA3, KDM2A, ATP1A2, SLC7A6OS, MAP3K2,
PTPN4, MED21, SERTAD2, ZEB1, SEC24D, PAIP2B, IL6, RAPGEF6, PCMT1, ADGRL4, ACO1, GRIN3A, VGLL4, MEAF6, NCOA3, ZXDA, CD46, PNRC2, RAB31, SLC25A24, NR2F2, SLC30A7, ATP6V1A, NR2C2, APLP2,
IRS2, CA12, LSM14A, SMARCC1, BLCAP, PDP1, HECA, TMEM184B, TCP11L2, GPRASP3, ZFP28, ACP1, ITPR1, PDCD4, HMGCS1, PHF20L1, HDHD5, TIA1, GNB1, NETO2, CKAP4, FZR1, PCDHGC3, RUBCN, RNF169,
USP24, PIAS1, NUP58, RNF166, SORBS3, GRIP1, KLF10, BRK1, EID2, ATXN3, EEF2K, SLC6A11, SLC2A3, GOLGA8A, RHBDF1, ZMPSTE24, UGCG, DENND4C, TLCD5, DTNA, BTG1, EDEM3, PPM1A, SKI, NR3C2,
RELN, MCOLN2, SHROOM2, NUFIP2, TULP4, DDX23, BTF3L4, SRSF7, ZFP36, SLC23A2, KPNB1, DNAJB1, BNIP1, CAMKK1, RALGAPB, SSH2, ZDHHC5, FAM3C, STX12, CASC3, COQ9, KMT2E, MKRN1, PCDHA10, FOXK2,
CNR1, UBQLN1, ZBTB21, DHCR24, C5orf22, TFAP4, TMEM135, MOB1B, CREG1, PRKCA, NCOR1, MFHAS1, ADA2, NEBL, PIK3R3, KIF5C, AURKA, ITGAV, ST8SIA4, CD47, E2F3, WNT7B, IGIP, PAK2, PCNP,
ARHGAP35, KBTBD2, CD22, RABGAP1, PPARGC1B, CMTM6, ZZZ3, SLC1A4, PHLPP2, RIT1, EPS8, TIGAR, AC007192.1, DCTN4, RPS6KA3, CSF2RB, FCRLA, PLA2G12A, RAC1, TMBIM6, FIGN, ARL5A, PCDHA11, TPT1, AL121594.1,
CERK, UBP1, TNFRSF10B, AKAP11, SLC43A3, SBDS, REV3L, USP28, SKP1, SYNCRIP, CYB561D2, CPT1A, LMTK2, CLTA, PPP1R3C, DDX17, MKNK2, RNF19A, PEX5L, CARM1, ZC3H4, PCDHA4, QTRT2, SIRT1, LOXL2,
ALG10, AKNA, MALT1, CIPC, PRMT3, HSPA8, MIER3, INPP5B, JADE1, ENPP1, SPPL3, SNX12, RAB11FIP1, PPP5C, SMAD3, GPAM, CYP51A1, RICTOR, SH3BGRL2, EIF2A, PLS3, STX17, CHN2, AL035078.4, EGFR,
RNF152, ZNF264, USP37, CAP1, FRAT2, OGA, MORC3, TOP1, UBE2R2, FOXQ1, CD70, TYW2, H3-5, KLC1, SYNM, S100A14, RFX7, CUX1, PANK3, RCL1, CUL4A, ORMDL1, AC068547.1, PRDX2, LPGAT1,
WNT5A, LPP, ELMO2, TMX4, GXYLT1, CCN1, ESRRA, RAPGEF4, CISD1, PCDHA1, PPAT, OTULIN, CCPG1, FMNL2, MAGED2, SATB2, PKD2, FMN2, AP003071.5, IKZF2, GPATCH8, PRNP, SMARCAD1, ZBTB25, DET1,
MEX3A, NF1, POLR2H, RNF114, STAT2, AC013489.1, RPL28, MED13, GOLM2, COL7A1, AC004593.2, INO80D, MAU2, GPSM2, SECISBP2L, ZNF772, ELK3, NUP50, MAF, TBC1D14, ATXN2, RBAK, UBE2Q1, SLA, C5orf24,
SALL1, TBP, PCDHGA2, IRF8, FAM53C, SMIM13

microRNA: hsa-miR-365a-3p
